transposable element transposition: decreased (part 2 of 2)
Saccharomyces cerevisiae S288C, Saccharomyces Genome Database phenotype annotations

Integration of a transposable element  into new positions in the genome.

Genes whose perturbation gives this phenotype, continued:
- NUP170 (Nup170p): null, systematic mutation set, very severe decrease in Ty1 mobility PMID:20498295
- NAM7: null, systematic mutation set, severe decrease in Ty1 mobility PMID:20498295; null, classical genetics, greater than 2-fold reduction in Ty1 cDNA PMID:22856544
- THO1: null, systematic mutation set, moderate decrease in Ty1 mobility PMID:20498295
- DHH1: null, systematic mutation set PMID:15837808; null, systematic mutation set, very severe decrease in Ty1 mobility PMID:20498295; null, homozygous diploid PMID:22021441; 1 more
- PTC6: unspecified, classical genetics, Ty3 PMID:15579677
- SLA1: null, systematic mutation set PMID:15837808
- COG1: null, systematic mutation set, severe decrease in Ty1 mobility PMID:20498295
- RAS2: null, systematic mutation set, moderate decrease in Ty1 mobility PMID:20498295
- SLM3: null, systematic mutation set, Ty1 retrotransposition PMID:12871900
- YMR158W-B: null, systematic mutation set PMID:15837808
- SRP21: null, systematic mutation set, reduced ER translocation of GAG and Ty1 transposition PMID:24603646
- ATP17: null, classical genetics, greater than 2-fold reduction in Ty1 cDNA PMID:22856544
- YPK9: unspecified, classical genetics, Ty3 PMID:15579677
- YPL062W: null, systematic mutation set, very severe decrease in Ty1 mobility PMID:20498295
- CBC2: null, systematic mutation set, Ty1 retrotransposition PMID:12871900
- RPL7A: null, classical genetics, greater than 2-fold reduction in Ty1 cDNA PMID:22856544; null, systematic mutation set, reduced ER translocation of GAG and Ty1 transposition PMID:24603646
- MMS22: null, systematic mutation set, Ty1 retrotransposition PMID:12871900
- ELP6: null, systematic mutation set, Ty1 retrotransposition PMID:12871900
- PFD1: null, systematic mutation set, Ty1 retrotransposition PMID:12871900
- TUP1: null, systematic mutation set, severe decrease in Ty1 mobility PMID:20498295
- RPL31A: null, classical genetics, greater than 2-fold reduction in Ty1 cDNA PMID:22856544
- AFR1: null, classical genetics, greater than 2-fold reduction in Ty1 cDNA PMID:22856544
- KTI12: null, systematic mutation set, Ty1 retrotransposition PMID:12871900
- AKR1: null, systematic mutation set, severe decrease in Ty1 mobility PMID:20498295
- SOD2: null, systematic mutation set PMID:15837808
- OCA1: null, systematic mutation set, severe decrease in Ty1 mobility PMID:20498295
- HCR1: null, classical genetics, greater than 2-fold reduction in Ty1 cDNA PMID:22856544
- VPS9: null, systematic mutation set PMID:15837808; null, systematic mutation set, Ty1 retrotransposition PMID:12871900
- DBP7: null, classical genetics, greater than 2-fold reduction in Ty1 cDNA PMID:22856544
- PAT1: null, systematic mutation set, Ty1 retrotransposition PMID:12871900; null, systematic mutation set, very severe decrease in Ty1 mobility PMID:20498295
- SPT10: null, systematic mutation set, Ty1 retrotransposition PMID:12871900; null, systematic mutation set, severe decrease in Ty1 mobility PMID:20498295
- NFI1: null, systematic mutation set, mild decrease in Ty1 mobility PMID:20498295
- DMO1: null, systematic mutation set PMID:15837808
- TRK1 (Trk1p): null, systematic mutation set, mild decrease in Ty1 mobility PMID:20498295
- RPL19B: null, systematic mutation set, Ty1 retrotransposition PMID:12871900
- DBF2: null, systematic mutation set, Ty1 retrotransposition PMID:12871900
- GCN5: null, systematic mutation set, severe decrease in Ty1 mobility PMID:20498295
- RKM4: null, classical genetics, greater than 2-fold reduction in Ty1 cDNA PMID:22856544
- STE5: null, systematic mutation set, severe decrease in Ty1 mobility PMID:20498295
- HFI1: null, systematic mutation set, very severe decrease in Ty1 mobility PMID:20498295
- SCJ1: null, systematic mutation set, very severe decrease in Ty1 mobility PMID:20498295
- DBR1: null, systematic mutation set PMID:15837808; null, systematic mutation set, Ty1 retrotransposition PMID:12871900
- FRE3 (ferric-chelate reductase): unspecified, classical genetics, Ty3 PMID:15579677
- MTC5: unspecified, classical genetics, Ty3 PMID:15579677; null, systematic mutation set, severe decrease in Ty1 mobility PMID:20498295
- SRB8: null, systematic mutation set, Ty1 retrotransposition PMID:12871900; null, systematic mutation set, mild decrease in Ty1 mobility PMID:20498295
- BUD31: null, systematic mutation set, severe decrease in Ty1 mobility PMID:20498295
- RPL21A (60S ribosomal protein eL21 RPL21A): null, systematic mutation set, moderate decrease in Ty1 mobility PMID:20498295
- LST7: null, classical genetics, greater than 2-fold reduction in Ty1 cDNA PMID:22856544
- FYV10: unspecified, classical genetics, Ty3 PMID:15579677
- SIF2: unspecified, classical genetics, Ty3 PMID:15579677
- NIP100 (Nip100p): null, systematic mutation set, severe decrease in Ty1 mobility PMID:20498295
- SEC22: null, systematic mutation set, Ty1 retrotransposition PMID:12871900
- SRP101: null, systematic mutation set, reduced ER translocation of GAG and Ty1 transposition PMID:24603646
- DEP1: null, systematic mutation set PMID:15837808; null, systematic mutation set, Ty1 retrotransposition PMID:12871900
- LHP1: unspecified, classical genetics, Ty3 PMID:15579677
- STP22: null, systematic mutation set, severe decrease in Ty1 mobility PMID:20498295
- ACL4: null, systematic mutation set, Ty1 retrotransposition PMID:12871900
- ELP2: null, systematic mutation set, Ty1 retrotransposition PMID:12871900; null, classical genetics, greater than 2-fold reduction in Ty1 cDNA PMID:22856544
- HTZ1: null, systematic mutation set, severe decrease in Ty1 mobility PMID:20498295
- ATP2: null, systematic mutation set PMID:15837808
- YNL179C: null, systematic mutation set, very severe decrease in Ty1 mobility PMID:20498295
- IWR1: null, systematic mutation set, Ty1 retrotransposition PMID:12871900
- CDH1: unspecified, classical genetics, Ty3 PMID:15579677
- HIT1: null, classical genetics, greater than 2-fold reduction in Ty1 cDNA PMID:22856544
- ELP3: null, systematic mutation set, Ty1 retrotransposition PMID:12871900
- KCS1: null, systematic mutation set, Ty1 retrotransposition PMID:12871900
- XRS2 (Xrs2p): null, systematic mutation set, Ty1 retrotransposition PMID:12871900
- SET3: null, classical genetics PMID:16415356
- MAD2: null, systematic mutation set, Ty1 retrotransposition PMID:12871900
- RPL21B (60S ribosomal protein eL21 RPL21B): null, systematic mutation set, Ty1 retrotransposition PMID:12871900
- CHO2: null, systematic mutation set, Ty1 retrotransposition PMID:12871900
- NPL6: null, systematic mutation set, severe decrease in Ty1 mobility PMID:20498295
- VPS34: null, systematic mutation set, severe decrease in Ty1 mobility PMID:20498295
- RPL27A: null, systematic mutation set, moderate decrease in Ty1 mobility PMID:20498295; null, classical genetics, greater than 2-fold reduction in Ty1 cDNA PMID:22856544
- RAM1: null, systematic mutation set, very severe decrease in Ty1 mobility PMID:20498295
- RPL18A: null, systematic mutation set, moderate decrease in Ty1 mobility PMID:20498295
- MDM35 (Mdm35p): null, systematic mutation set, Ty1 retrotransposition PMID:12871900
- AAH1: null, systematic mutation set, mild decrease in Ty1 mobility PMID:20498295
- YPL080C: null, systematic mutation set, Ty1 retrotransposition PMID:12871900
- VPS65: null, systematic mutation set, Ty1 retrotransposition PMID:12871900
- YME1: null, systematic mutation set, moderate decrease in Ty1 mobility PMID:20498295
- YBL062W: null, systematic mutation set, mild decrease in Ty1 mobility PMID:20498295
- YEL077C (Y' element ATP-dependent helicase): unspecified, classical genetics, Ty3 PMID:15579677
- VPS4: null, systematic mutation set PMID:15837808
- TAF14: null, systematic mutation set, moderate decrease in Ty1 mobility PMID:20498295
- TFC1: unspecified, classical genetics, Ty3 PMID:15579677
- IMP2: null, systematic mutation set, moderate decrease in Ty1 mobility PMID:20498295
- MRX6: null, systematic mutation set, Ty1 retrotransposition PMID:12871900
- PSY4: null, systematic mutation set, severe decrease in Ty1 mobility PMID:20498295
- FUN30: unspecified, classical genetics, Ty3 PMID:15579677
- YJR018W: null, systematic mutation set, severe decrease in Ty1 mobility PMID:20498295
- NPL3: null, systematic mutation set, moderate decrease in Ty1 mobility PMID:20498295
- SRP68: null, systematic mutation set, reduced ER translocation of GAG and Ty1 transposition PMID:24603646
- TPS2: null, systematic mutation set, Ty1 retrotransposition PMID:12871900
- PRR1: unspecified, classical genetics, Ty3 PMID:15579677
- FAB1: null, systematic mutation set PMID:15837808
- POP2: null, systematic mutation set, Ty1 retrotransposition PMID:12871900; null, systematic mutation set, very severe decrease in Ty1 mobility PMID:20498295
- VMA16: unspecified, classical genetics, Ty3 PMID:15579677
- IKI3: null, systematic mutation set, Ty1 retrotransposition PMID:12871900
- SNF6 (Snf6p): null, classical genetics, greater than 2-fold reduction in Ty1 cDNA PMID:22856544
- YFL032W: null, systematic mutation set, Ty1 retrotransposition PMID:12871900
- FLX1: null, systematic mutation set PMID:15837808
- YPL102C: null, systematic mutation set, Ty1 retrotransposition PMID:12871900
- MTC7: null, systematic mutation set, very severe decrease in Ty1 mobility PMID:20498295
- SIN3: null, systematic mutation set, Ty1 retrotransposition PMID:12871900
- SPE3: null, systematic mutation set, very severe decrease in Ty1 mobility PMID:20498295
- DML1: unspecified, classical genetics, Ty3 PMID:15579677
- PHO23: null, systematic mutation set, Ty1 retrotransposition PMID:12871900
- HOF1: null, systematic mutation set, Ty1 retrotransposition PMID:12871900
- UBP3: null, systematic mutation set PMID:15837808
- ECM30: unspecified, classical genetics, Ty3 PMID:15579677
- VMA7: null, systematic mutation set, very severe decrease in Ty1 mobility PMID:20498295
- NUP116: unspecified, classical genetics, Ty3 PMID:15579677
- FPR1: null, systematic mutation set, moderate decrease in Ty1 mobility PMID:20498295
- RPP2B: null, systematic mutation set, moderate decrease in Ty1 mobility PMID:20498295
- QDR2 (cation transporter): null, systematic mutation set, moderate decrease in Ty1 mobility PMID:20498295
- MFT1: null, systematic mutation set, Ty1 retrotransposition PMID:12871900
- SIN4: unspecified, classical genetics, Ty3 PMID:15579677; null, systematic mutation set PMID:15837808; null, systematic mutation set, Ty1 retrotransposition PMID:12871900; 1 more
- CKA1: unspecified, classical genetics, Ty3 PMID:15579677
- MZM1: null, systematic mutation set PMID:15837808
- BRO1: unspecified, classical genetics, Ty3 PMID:15579677; null, systematic mutation set PMID:15837808
- NUP133: null, systematic mutation set, Ty1 retrotransposition PMID:12871900
- BUD13: null, systematic mutation set, moderate decrease in Ty1 mobility PMID:20498295
- SCP160: null, systematic mutation set, Ty1 retrotransposition PMID:12871900; null, systematic mutation set, very severe decrease in Ty1 mobility PMID:20498295
- FLC2: unspecified, classical genetics, Ty3 PMID:15579677
- YGL214W: null, systematic mutation set, mild decrease in Ty1 mobility PMID:20498295
- SRP72: null, systematic mutation set, reduced ER translocation of GAG and Ty1 transposition PMID:24603646
- SSK1: null, systematic mutation set, mild decrease in Ty1 mobility PMID:20498295
- SPT7: null, systematic mutation set, very severe decrease in Ty1 mobility PMID:20498295
- LEA1: null, systematic mutation set, Ty1 retrotransposition PMID:12871900
- SWD1: unspecified, classical genetics, Ty3 PMID:15579677
- SLM4: null, systematic mutation set, Ty1 retrotransposition PMID:12871900
- PBP1 (Pbp1p): null, systematic mutation set, reduced ER translocation of GAG and Ty1 transposition PMID:24603646
- CTK1: null, systematic mutation set, Ty1 retrotransposition PMID:12871900
- MET22: null, systematic mutation set, very severe decrease in Ty1 mobility PMID:20498295
- ELO2 (fatty acid elongase ELO2): null, systematic mutation set, very severe decrease in Ty1 mobility PMID:20498295
- ELO3: null, systematic mutation set, very severe decrease in Ty1 mobility PMID:20498295
- FMC1: null, systematic mutation set, severe decrease in Ty1 mobility PMID:20498295
- RMR1: null, systematic mutation set, Ty1 retrotransposition PMID:12871900
- GEP7: null, systematic mutation set PMID:15837808
- SMI1: null, systematic mutation set, Ty1 retrotransposition PMID:12871900
- ARD1: null, systematic mutation set, Ty1 retrotransposition PMID:12871900
- UPF3 (Upf3p): null, systematic mutation set, severe decrease in Ty1 mobility PMID:20498295; null, classical genetics, greater than 2-fold reduction in Ty1 cDNA PMID:22856544
- ERV14: null, systematic mutation set, Ty1 retrotransposition PMID:12871900
- FET3 (ferroxidase FET3): null, systematic mutation set PMID:15837808
- VPS15: null, systematic mutation set, moderate decrease in Ty1 mobility PMID:20498295
- STE7: unspecified, classical genetics, Ty3 PMID:15579677
- RIM13 (Rim13p): unspecified, classical genetics, Ty3 PMID:15579677; null, systematic mutation set PMID:15837808
- VPS51: unspecified, classical genetics, Ty3 PMID:15579677; null, systematic mutation set PMID:15837808
- LRP1: null, systematic mutation set, severe decrease in Ty1 mobility PMID:20498295
- SNF12: null, systematic mutation set, severe decrease in Ty1 mobility PMID:20498295
- SPT21: null, systematic mutation set, Ty1 retrotransposition PMID:12871900
- MED2: null, systematic mutation set, very severe decrease in Ty1 mobility PMID:20498295
- CHC1: null, systematic mutation set, moderate decrease in Ty1 mobility PMID:20498295
- SPC72: null, systematic mutation set, severe decrease in Ty1 mobility PMID:20498295
- APN1: null, systematic mutation set, Ty1 retrotransposition PMID:12871900
- LOC1 (Loc1p): null, systematic mutation set, moderate decrease in Ty1 mobility PMID:20498295; null, homozygous diploid PMID:22021441; null, classical genetics, greater than 2-fold reduction in Ty1 cDNA PMID:22856544
- BUD21: null, classical genetics, greater than 2-fold reduction in Ty1 cDNA PMID:22856544; null, systematic mutation set, reduced ER translocation of GAG and Ty1 transposition PMID:24603646
- RIT1: null, systematic mutation set, Ty1 retrotransposition PMID:12871900; null, systematic mutation set, moderate decrease in Ty1 mobility PMID:20498295
- VPS36: null, systematic mutation set PMID:15837808
- YGL024W: null, systematic mutation set, very severe decrease in Ty1 mobility PMID:20498295
- SKI8: null, systematic mutation set, moderate decrease in Ty1 mobility PMID:20498295
- CYR1: unspecified, classical genetics, Ty3 PMID:15579677
- ELP4: null, systematic mutation set, Ty1 retrotransposition PMID:12871900; null, systematic mutation set, mild decrease in Ty1 mobility PMID:20498295
- SGF73 (deubiquitination module subunit SGF73): null, systematic mutation set, very severe decrease in Ty1 mobility PMID:20498295
- RPP1A: null, systematic mutation set, Ty1 retrotransposition PMID:12871900
- SSF1: null, systematic mutation set, severe decrease in Ty1 mobility PMID:20498295
- RPS0B (40S ribosomal protein uS2 RPS0B): null, systematic mutation set, moderate decrease in Ty1 mobility PMID:20498295
- RAD24: null, systematic mutation set PMID:15837808
- VMA9: null, systematic mutation set, moderate decrease in Ty1 mobility PMID:20498295
- EAF7: null, systematic mutation set PMID:15837808
- YCL007C: null, systematic mutation set, moderate decrease in Ty1 mobility PMID:20498295
- NUM1: null, systematic mutation set, Ty1 retrotransposition PMID:12871900
- RPL43A: null, classical genetics, greater than 2-fold reduction in Ty1 cDNA PMID:22856544
- ITC1: null, systematic mutation set, moderate decrease in Ty1 mobility PMID:20498295
- SHE4: null, systematic mutation set, moderate decrease in Ty1 mobility PMID:20498295
- DBF20 (serine/threonine-protein kinase DBF20): null, classical genetics, greater than 2-fold reduction in Ty1 cDNA PMID:22856544
- CST6: null, systematic mutation set, moderate decrease in Ty1 mobility PMID:20498295
- OCA6: null, systematic mutation set PMID:15837808
- LSM1: null, systematic mutation set, Ty1 retrotransposition PMID:12871900; null, systematic mutation set, severe decrease in Ty1 mobility PMID:20498295; null, homozygous diploid PMID:22021441
- OCA4: null, systematic mutation set, moderate decrease in Ty1 mobility PMID:20498295; null, classical genetics, greater than 2-fold reduction in Ty1 cDNA PMID:22856544
- SAP30: null, systematic mutation set, Ty1 retrotransposition PMID:12871900
- VPS27: null, systematic mutation set PMID:15837808
- SAW1: null, systematic mutation set PMID:15837808
- RGR1: unspecified, classical genetics, Ty3 PMID:15579677
- PET130 (Pet130p): null, systematic mutation set, severe decrease in Ty1 mobility PMID:20498295
- NUP157: unspecified, classical genetics, Ty3 PMID:15579677
- JNM1 (Jnm1p): null, systematic mutation set, Ty1 retrotransposition PMID:12871900
- GCN20: null, systematic mutation set PMID:15837808
- DFG10: null, homozygous diploid PMID:22021441; null, classical genetics, greater than 2-fold reduction in Ty1 cDNA PMID:22856544; null, systematic mutation set, reduced ER translocation of GAG and Ty1 transposition PMID:24603646
- DAP1: unspecified, classical genetics, Ty3 PMID:15579677
- RTF1: null, systematic mutation set, Ty1 retrotransposition PMID:12871900
